Gene list: PMC6483366-pcbi.1006953.s026.xlsx-PACA-OGM PTF1A
Species: Homo sapiens
Database: Enrichr library Rummagene transcription factors
Study: PMC6483366
Set type: gene sets mined from supplementary tables of open-access papers
Resource: https://rummagene.com/

Genes (23):
ASXL2 BCL11B BRCA2 CDH1 CDKN2A EEF2 EGR3 FGFR3 GNAS MUC6 NCOR1 NOTCH2 NSD1 PAX5 PIK3R1 PLXNB2 PTPRD RNF111 RNF43 SF1 SMAD4 TGFBR2 TXNIP
